# igg2

Organism: Homo sapiens
Source: Harmonizome dataset GeneRIF Biological Term Annotations
Set type: biological term
Association: gene-biological term associations from literature-supported statements describing functions of genes
Measurement: association by literature curation

A protein complex composed of two identical immunoglobulin heavy chains of an IgG isotype and two identical immunoglobulin light chains, held together by disulfide bonds. An IgG immunoglobulin complex may be embedded in the plasma membrane or present in the extracellular space, in mucosal areas or other tissues, or circulating in the blood or lymph. (Gene Ontology, GO_0071735)

Genes (8):
- ENO1 (enolase 1)
- S1PR1 (sphingosine-1-phosphate receptor 1)
- ANXA1 (annexin A1)
- FCGR3A (Fc gamma receptor IIIa)
- PAFAH1B1 (platelet activating factor acetylhydrolase 1b regulatory subunit 1)
- FCGR2B (Fc gamma receptor IIb)
- IGHG2 (immunoglobulin heavy constant gamma 2 (G2m marker))
- FCGR2A (Fc gamma receptor IIa)
